ZNF462 (zinc finger protein 462)
Homo sapiens, ChEA3 tissue library, other lower GI

Content: genes co-expressed with the factor in samples of this tissue

Co-expressed genes (300):
TET1, GPATCH2L, ZNF805, ZMYM4, RIC1, NBEA, STXBP4, CEP170, ARID2, ERCC6L2, WDR7, YLPM1, CNTN4, HERC1, ZNF460, ARHGAP28, KMT2A, ZKSCAN2, USP34, COL19A1, ALMS1, RP11-1023L17.1, SCAF8, DHX57, RP11-453N18.1,
MYCBP2, ANKRD50, ASH1L, MGA, TASOR2, TET2, SLC8A1, RTTN, KLHL11, LRP6, FRMD5, NF1, SBF2, CCDC88A, ANAPC1, ZNF792, TTBK2, BIRC6, TANC2, DOCK1, DST, PRKDC, ERVFRD-1, USP31, TULP4,
GPR63, ANKRD17, ATF7IP, ZBED6, ANKRD20A19P, ZRANB1, CH17-472G23.4, TAOK1, RNF169, ZNF286A, CDK14, DMXL2, EHBP1, FER, CLASP2, LRIG2, CBX5, ASXL3, AKR1B15, CDC42BPA, NUP133, ARHGAP42, ZFYVE9, ATP10D, NRIP1,
NIN, ARIH1, FTH1P25, AC092881.1, RP5-1021I20.4, IGFL4, CREB1, PTEN, BLTP1, PUS7L, TAF1, MSH6, ICE1, MDN1, NUP205, ZNF484, PPP2R2B, ZNF280D, POLA1, TTC3, TPH2, RBM15, NEGR1, ZNF649, FBXW11,
DGKG, NSD1, GADL1, RPS26P21, WRN, ZNF134, KDM5B, MBD5, CPLANE1, ZNF638, CECR7, SETD2, CSNK1A1, DDHD1, RP11-539G18.1, RBM12B, TAS2R30, STAG1, DYNC2H1, AC124312.1, RP11-536C10.3, CH17-64J14.4, RP11-317B17.4, UNC80, STXBP5,
MLLT10, SETBP1, KNTC1, FOCAD, TP53BP1, PXYLP1, MCM9, TTN, KIDINS220, EPB41L5, QSER1, PRICKLE1, HACD3, MPDZ, PBX1, BPTF, ZNF81, ADGRL3, ZNF587B, ZNF322, B4GALNT2, STX6, PRDM5, CKAP5, RP11-484L7.1,
USP24, FRY, SMAD2, PARP8, AMER1, PTPRD, MYO9A, RP11-486G15.1, ZZZ3, BMS1P17, TESPA1, PHF20L1, CACHD1, ZNF417, PSMD10P1, RLF, POU2F1, ZNF780A, DIAPH2, GTF2I, RALGAPA1, HYDIN2, EPHA6, AF131215.1, TAS2R15P,
ZNF808, AC000367.1, DICER1, MTAP, TAS2R46, SETMAR, TRIP12, SACK1A, CDC42EP3P1, HECTD1, NOTCH2NLA, ACVR2A, N4BP2, RIF1, NAB1, ZNF608, AL023806.1, ZNF304, EIF4B, ERCC6, ROBO2, PRDM7, ZNF519, EIF2AK3, MYO1B,
RLIM, ZNF124, SCG3, ZSCAN20, DYNAP, HMBOX1, ZC3H11D, PRH2, ZBTB37, UBE3A, NCBP1, RP11-588H23.5, MAP3K1, RP11-815J4.6, RP11-713H12.2, ZNF407, DYRK1A, CLASP1, YEATS2, CEP192, BEND3, AC109631.1, RP11-311B14.1, DNAH14, POFUT3,
AHCTF1, TAS2R64P, RP11-432B6.1, RBM12, XRCC5, ITPR2, ZNF254, AP000705.8, BRD10, PDE4DIP, CDH11, ARHGAP11B, UBR5, RP11-5N19.3, ROBO1, UBR1, ZNF594, ZNF45, AC097721.1, RAPGEF2, TUBGCP3, ZNF644, RPL7P25, ZNF451, MED13,
ADAM20, ADGRA3, SETX, SYNE1, ADNP, RP11-797J4.1, SMG1P2, ANKEF1, ZEB2, DIP2B, UHRF2, POMK, NUP155, PIAS2, MAGI2, AQR, STARD13, GPR21, TOPBP1, DMXL1, TPR, DUTP7, HLA-L, ZNF551, FAM135B,
ZNF678, BMPR1A, RP11-508N12.3, KDM1A, KNOP1P2, RPL23AP50, JMJD1C, PRKG1, APC, PIK3C3, ZFP90, THADA, CPED1, TAS2R63P, HHIP, EIF4G2, PHF3, ST6GALNAC3, ZNF717, TIGD1, CAPS2, CAND1, INVS, DISC1, SMG1P3
